# histone H3K9ac reader activity

Organism: Macaca mulatta
Source: Gene Ontology annotations
Aspect: molecular function
Evidence codes: IEA electronic annotation

A histone reader that recognizes a histone H3 acetylated at lysine 9.

Genes annotated directly (1):
- MLLT3 (MLLT3 super elongation complex subunit): enables, IEA

Identifier: GO:0140072
Parent terms: is a histone H3 reader activity
